Gene set: thoracic cancer
Species: Homo sapiens
Database: Harmonizome dataset GWASdb SNP-Disease Associations
Description: An organ system cancer located_in the thoracic cavity that develops in the different types of cells within the lungs, as well as less common cancers of the esophagus, the trachea, or the chest wall. (Human Disease Ontology, DOID_5093)
Link: http://jjwanglab.org/gwasdb/gwasdb2/gwasdb2/go_trait/DOID:5093
Set type: disease
Association: gene-disease associations by manual GWAS curation
Measurement: genetic association by data aggregation from genome-wide association and other genetic association studies

Genes (595):
FGFR2 SHBG MCM8 TMEM150B ZNF365 JMJD1C UIMC1 SLC4A7 EMBP1 ZMIZ1 CCDC170 TP53 TOX3 PRIM1 BRSK1 HELQ RAD51B MRTFA RHBDL2 GCKR CDYL2 PRRC2A LIN28B ADAM29 DIRC3
ZNF483 ELL ASH2L TLK1 EBF1 MLLT10 FTO ERBB4 RXRG STXBP4 PAX9 SKOR2 POLG BABAM1 FNDC4 ITPR1 MDM4 TERT SYCP2L ANKLE1 ABHD8 LSP1 ARHGEF5 CCDC85A TDRD3
PEX14 DAB1 SNED1 CCDC88C ZNF577 MAGI1 EXO1 NLRP11 USHBP1 NR2F6 SNTG1 CACNB4 SYNPR EMID1 NKAIN2 CRTC1 GAB2 TRIM66 BEGAIN LGR6 RALY TGFBR2 SLCO1B1 DCLRE1B RBM6
METAP1D BAIAP2L1 CHST9 PDE4D TCF7L2 STAM2 CDKN2B-AS1 KLHDC8B RNF146 TET2 FMN1 NUSAP1 KDM3B ADCY2 BRCA2 OLA1 PHF21A LRMDA COL1A1 KPNA3 SIAH2 DDA1 CD68 EEFSEC AKT3
ANO8 GRIK1 GNA12 BANP OLFM2 TMEM132C LRP1B ARHGAP10 FGD5 PNP LINC00536 PCDH15 ADGRA2 SLC14A2 ECE2 TNIP3 DCT GRID2 CYP19A1 PLVAP GRID1 SPOCK1 SLC44A4 EHD3 CLINT1
MYO9B CDH13 TLE4 BCL9 PLXNC1 CFAP54 PTPRD SLX4 FHIT TNNT3 ACKR1 CLDN11 SHROOM4 BNC2 RORA CEP83 CAMKMT DSCAM TACR3 RFX8 PRKACB ALOX5AP PLCB1 SNX17 PDE11A
SGCD ROBO1 PRKCE NRG1 GRXCR1 TRAF3IP2-AS1 GTPBP3 ATE1 CTH SOX6 KIRREL3 FLJ32955 ABCC4 ESR1 CACNA2D3 ZNF462 IQCH B3GALNT1 PLEKHA8 ME3 WASF2 CFTR PIEZO2 ZNF607 SHISA9
ADGRL2 CNTNAP4 FHOD3 ADAMTS16 DYNC1H1 PLCG2 LMOD1 UNC13C GRM7 DSCAML1 DDX47 HTR4 INVS GJA3 CADPS PBX1 AGAP1 MYOCD NXPH1 ADRA1D HAO1 CALCR MALRD1 SGIP1 CD80
SLC45A1 PRSS55 ZFHX4 ATP8B1 SLC51A ANTXR1 LOC100506172 OSBPL6 DCLK1 DOCK4 FARP1 RNF44 CDON FBN1 ROBO2 USP10 APBA2 KAT6B PDE1B CLPB KAT2B SLC44A5 PRPF18 SH2D4B SMARCAD1
NKX2-1 PRAG1 ZFAND4 NWD2 NTN1 ELMO1 LINC00189 CNTNAP2 CYP4B1 BCAS3 SYT6 LPP RELN DCC SMAD6 HCN1 LRIG1 ABCC1 TRAPPC9 CPS1 KLHL32 PTPRJ NTM APP BANK1
VCAN PSORS1C2 CACNA1C MYO16 ADCY10 DAPP1 DLGAP2 TTC41P SLC25A21 OGFRL1 DIAPH3 FRMD8 GNG12 PRDM5 PCSK6 DGKB PPP2R2B IQSEC3 ITPR2 NLGN1 FRMD5 DPP8 SUPT3H MAP3K21 LINC00330
MAN1B1 ARFGEF1 NR3C2 MDGA2 RYR2 AIG1 MAP2 SPMIP2 SHLD1 EGFR GALNT1 SHROOM3 LOC146513 SYT17 CALD1 RAP1GAP ZMYND15 VIPR2 TTYH1 CWC15 LOC100507195 SHISAL2A USP13 SULF1 NPR2
LOC100130458 BTNL2 PRKAG2 LINC00578 CTNNA2 PRR16 DYNC2H1 TMEFF2 FYN CAGE1 ALKBH6 CHST11 ADAMTSL3 ZNF385D PCDH9 RBFOX1 CYP2C8 BMPR1B NRXN3 GALNT18 TPK1 CHD9 DDX60L ANKFN1 PXDNL
DOCK1 NLRP9 CLIP3 NCKAP1L RHOBTB3 SRGAP1 AFAP1 NCKAP5 USP45 PAX2 SCARB1 CACNA1E SLX9 DAZAP1 LPA DEUP1 GRIN2B ALPK3 CADM1 LHPP SLC9C2 NRG3 KCNJ3 SDHAF3 FGF12
AOX2P RPS6KA2 PTPRO UNC5C PAQR5 GPA33 CREB3L2 PPM1E ADARB2 AIFM2 SP100 KIF26B PLA2G4D LRRC41 GTSF1 RNF168 FAM13A LINC00540 MEMO1 ARMC8 SOX5 FRMD4A DPH6 CIDEA NFIA
MRPL23 FOXP1 CA9 MSH3 ARHGEF10 POLR1A LIG1 ASS1 SRD5A3 LDB2 EIF3E ESRRG NGEF C6orf89 FBLN1 SEZ6L COL13A1 TFEC PPA2 SYK MICAL2 NCOR2 TBC1D22A DOP1A KIAA1217
MACROD1 RIN3 GBA3 LIMCH1 KIF13B MLPH DLG2 OR8A1 USP6NL PRKN GNAI1 NUDT3 PITPNM3 FAM178B DOCK5 CDH23 LOC100505776 DGKI TMEM222 DMD CEP128 SORCS1 SCHIP1 GARIN1B ABCC11
HS3ST4 UMODL1 LOC339862 SERPINB11 AKNAD1 CADM2 FAM107B KIAA1958 PADI2 PKHD1 BTNL8 GABRB1 CDH12 AADACL3 WHRN ARID1A ASPA LUZP2 UBE2W ATP6V1E1 LOC728755 ELOVL6 GLIS3 TMEM132D ASTN2
MAD1L1 IQCJ SBF2 LAMA2 KCNB1 INSC LOXHD1 MARCHF1 MTHFR MCTP1 SLIT3 MROH2A RAI1 MTUS1 ADGRB3 SASH1 ONECUT2 SLC9A9 MAN2B2 NKAIN3 ANKS1B SLC8A1 SNCA FAM163A CSPP1
DCAF4 SEMA3E TRMT9B CCDC174 TMEM165 LRP5L CLOCK NUP160 OSBPL1A CNTN5 MACROD2 CLIC5 ARHGAP15 GALNTL6 THADA KMO TOX SCN3A SPTBN1 SGK1 LINC01621 MICOS10-NBL1 FAM111B CFAP299 ICAM5
SLIT1 ABCC5 KIF16B FGF6 PDZRN3 FRMD6 CD38 CTIF ENTREP2 PELP1 LYN SNAP25 ATXN1 SAMD3 PADI3 SCUBE1 PARD3B IRAK3 ITGB2 CFAP61 ERC2 FAT4 TMEM132B IFI27L1 RPH3AL
DPF3 THSD4 ZFAT KL CLEC16A NPHS2 FGF10 NTSR1 KIF2B PTCD3 UHRF1 ABAT VWA3B PDCL2 AGMO TMEM175 NPAS3 SDK1 CHD2 PGCKA1 PODXL BORCS6 FKBP14 SEC31B IKBIP
APAF1 NDUFA11 SCARB2 LRRC4C KALRN TCP11 FGD4 ABCA8 GRIN3A ZFYVE1 ZRANB2-DT SLC2A5 TCF3 MMP16 CPM CACHD1 WRN ARHGAP22 CSMD1 GPAT3 TMEM167A PCAT1 SCRN1 TLL1 FLYWCH1
NBEA HS6ST3 RBFOX3 PRIMPOL PLA2R1 RMST OPRD1 TBX19 PPARA NDUFA10 PRPF31 MCM3AP KLF7 SRGAP3 PLA2G4F FRYL WWOX RETREG1 EGF PLA2G4E
